Organism: Caenorhabditis elegans
Source: WormEnrichr library GO Biological Process 2018
Set type: genes annotated to a Gene Ontology biological process

Genes (18):
- aka-1 (FYVE-type domain-containing protein)
- arl-3 (ADP-ribosylation factor-like protein 3)
- arl-5 (ADP-ribosylation factor-like protein 5)
- arl-6 (ADP-ribosylation factor-like protein 6)
- copb-2 (putative coatomer subunit beta')
- copz-1 (putative coatomer subunit zeta)
- mig-14 (Protein wntless homolog)
- rsef-1 (Ras and EF-hand domain-containing protein homolog)
- tbc-11 (Rab GTPase-activating protein tbc-11)
- tbc-12 (Rab-GAP TBC domain-containing protein)
- tbc-13 (TBC1 domain family member 13)
- tbc-14 (TBC1 domain family member 15)
- tbc-16 (Rab-GAP TBC domain-containing protein)
- tbc-17 (CRC domain-containing protein;Rab-GAP TBC domain-containing protein)
- tbc-18 (RUN and TBC1 domain-containing protein 3)
- tbc-19 (TBC1 domain family member 2B)
- unc-101 (AP-1 complex subunit mu-1-I;MHD domain-containing protein)
- Y59A8B.25 (DUF727 domain-containing protein)

Set: tbc-10
